GO term: positive regulation of exocytosis
Species: Candida dubliniensis CD36
Database: Gene Ontology annotations
Description: Any process that activates or increases the frequency, rate or extent of exocytosis.
Identifier: GO:0045921
Synonyms: up regulation of exocytosis; up-regulation of exocytosis; upregulation of exocytosis
Parent terms: is a regulation of exocytosis; is a positive regulation of secretion by cell
Regulates: positively regulates exocytosis
Aspect: biological process
Evidence codes: IEA electronic annotation

Genes annotated directly (2):
- CBK1 (serine/threonine protein kinase): acts upstream of or within, IEA
- YPT31 (Rab family GTPase): acts upstream of or within, IEA
